positive regulation of respiratory burst
Rattus norvegicus, Gene Ontology annotations

Any process that increases the rate frequency or extent of a phase of elevated metabolic activity, during which oxygen consumption increases; this leads to the production, by an NADH dependent system, of hydrogen peroxide (H2O2), superoxide anions and hydroxyl radicals.

Identifier: GO:0060267
Parent terms: is a positive regulation of metabolic process; is a regulation of respiratory burst
Regulates: positively regulates respiratory burst
Child terms with annotated genes: positive regulation of respiratory burst involved in inflammatory response (2)
Aspect: biological process
Evidence codes: IEA electronic annotation; ISO sequence orthology

Genes annotated directly (5):
- Clec7a (C-type lectin domain containing 7A): involved in, ISO
- Ins2 (insulin 2): involved in, ISO
- Insr (insulin receptor): involved in, ISO
- Camk1d (calcium/calmodulin-dependent protein kinase ID): involved in, IEA; ISO
- Jchain (joining chain of multimeric IgA and IgM): involved in, IEA; ISO

Further genes annotated to more specific terms (2):
- Lbp (lipopolysaccharide binding protein)
- Rps19 (ribosomal protein S19)
